microRNA set: regulation of vascular endothelial growth factor receptor signaling pathway (GO:0030947)
Species: Homo sapiens
Database: miEAA, GO Annotations indirect mature

microRNAs (16):
- hsa-miR-26a-5p
- hsa-miR-124-3p
- hsa-miR-181a-5p
- hsa-miR-218-5p
- hsa-miR-320a-3p
- hsa-miR-1-3p
- hsa-miR-338-5p
- hsa-miR-206
- hsa-miR-148a-3p
- hsa-miR-335-5p
- hsa-miR-152-3p
- hsa-miR-338-3p
- hsa-miR-193b-3p
- hsa-miR-9-5p
- hsa-miR-186-5p
- hsa-miR-16-5p
